Nocturnal Epilepsy
Homo sapiens, Enrichr library GeDiPNet 2023

Set type: genes associated with a disease
Resource: http://gedipnet.bicnirrh.res.in/

Genes (9):
CHRNA2, GLRA1, CHRNA4, CRH, CABP4, KCNT1, DEPDC5, GPHN, CHRNB2
